# sprouting angiogenesis

Organism: Rattus norvegicus
Source: Gene Ontology annotations
Aspect: biological process
Evidence codes: IBA biological aspect of ancestor; IDA direct assay; IEA electronic annotation; IMP mutant phenotype; ISO sequence orthology; ISS sequence or structural similarity

The extension of new blood vessels from existing vessels into avascular tissues, this process includes the specialization of endothelial cells into leading tip and stalk cells, proliferation and migration of the endothelial cells and cell adhesion resulting in angiogenic sprout fusion or lumen formation.

Genes annotated directly (19):
- Naxe (NAD(P)HX epimerase): involved in, ISS; IEA; ISO
- Vegfb (vascular endothelial growth factor B): involved in, IBA
- Adgra2 (adhesion G protein-coupled receptor A2): acts upstream of or within, ISO | involved in, IEA; ISO
- Pgf (placental growth factor): involved in, IDA PMID:21408222; IBA
- Vegfc (vascular endothelial growth factor C): involved in, IBA
- Vegfd (vascular endothelial growth factor D): involved in, IBA
- Thbs1 (thrombospondin 1): involved in, IEA; ISO
- E2f8 (E2F transcription factor 8): involved in, ISS; IEA; ISO
- Loxl2 (lysyl oxidase-like 2): involved in, ISS; IBA; ISO
- Flt1 (Fms related receptor tyrosine kinase 1): acts upstream of or within, ISO | involved in, IBA
- Flt4 (Fms related receptor tyrosine kinase 4): involved in, ISS; IBA; ISO
- Esm1 (endothelial cell-specific molecule 1): involved in, IBA; IEA; ISO
- Rnf213 (ring finger protein 213): involved in, IBA; ISO
- Sema3e (semaphorin 3E): involved in, IEA; ISO
- Cdc42 (cell division cycle 42): involved in, IMP PMID:18562481
- Tgfb1 (transforming growth factor, beta 1): acts upstream of, ISO
- Vegfa (vascular endothelial growth factor A): involved in, IBA; ISO
- E2f7 (E2F transcription factor 7): involved in, ISS; IEA; ISO
- Nrp1 (neuropilin 1): involved in, IBA; IEA; ISO

Genes annotated directly: involved in, ISS; ISO (4):
Jmjd6 Parva Ptk2b Ramp2

Genes annotated directly: acts upstream of or within, ISO (8):
Clec14a Flvcr2 Jmjd8 Lef1 Notch1 Nrarp Tmem215 Vstm4

Genes annotated directly: involved in, ISO (5):
Rspo3, Cdh13, Otulin, Tek, Angpt1

Shown not to apply (1):
- Eng (endoglin): involved in, ISO

Further genes annotated to more specific terms (30):
Adtrp, Gpld1, Mia3, Akt1, Ctnnd1, Efnb2, Srf, Sema5a, Grem1, Slit2, Pacsin2, Ehd4, Egr3, Bmp4, Cripto, Ephb4, Mmrn2, Cdh5, Sptbn4, Pik3r3, Rtn4, Robo1, Dll1, Micall1, Bmper,
Fgf2, Epha2, Itgb1, Itgb1bp1, Nr4a1

Identifier: GO:0002040
Parent terms: is a angiogenesis
Child terms with annotated genes: cell migration involved in sprouting angiogenesis (25); blood vessel endothelial cell proliferation involved in sprouting angiogenesis (6); endothelial tip cell fate specification (2); endothelial stalk cell fate specification (1); angiogenic sprout fusion (1)
